microRNA set: GO0042101 t cell receptor complex
Species: Homo sapiens
Database: miEAA, miRWalk GO mature

microRNAs (16):
hsa-miR-100-5p hsa-miR-146b-5p hsa-miR-155-5p hsa-miR-196b-5p hsa-miR-330-5p hsa-miR-331-3p hsa-miR-335-5p hsa-miR-33a-5p hsa-miR-340-5p hsa-miR-346 hsa-miR-34a-5p hsa-miR-34b-3p hsa-miR-34c-5p hsa-miR-375-3p hsa-miR-615-3p hsa-miR-99b-3p
